Gene list: DGKD
Species: Homo sapiens
Database: Harmonizome dataset Pathway Commons Protein-Protein Interactions
Description: diacylglycerol kinase, delta 130kDa. This gene encodes a cytoplasmic enzyme that phosphorylates diacylglycerol to produce phosphatidic acid. Diacylglycerol and phosphatidic acid are two lipids that act as second messengers in signaling cascades. Their cellular concentrations are regulated by the encoded protein, and so it is thought to play an important role in cellular signal transduction. Alternative splicing results in two transcript variants encoding different isoforms. [provided by RefSeq, Jul 2008] (NCBI Entrez Gene Database, 8527)
Link: http://www.ncbi.nlm.nih.gov/gene/8527
Set type: interacting protein
Association: protein-protein associations from low-throughput or high-throughput protein-protein interaction data
Measurement: association by data aggregation

Genes (10):
DGKH HAX1 DYSF TNFRSF14 SREK1 IGSF21 PRKCA HNF4A MYH2 UBC
